Curated Gene Ontology annotations of one organism
Evidence codes: ISS sequence or structural similarity

cytochrome-c oxidase activity (molecular function, GO:0004129)
- MT-CO2 (Cytochrome c oxidase subunit 2): enables, ISS; contributes to, ISS

mitochondrial inner membrane (cellular component, GO:0005743)
- MT-CYB (Cytochrome b): located in, ISS
- MT-CO2: located in, ISS

respiratory chain complex IV (cellular component, GO:0045277)
- MT-CO2: part of, ISS

Organism: Neotamias bulleri
